abnormal enamel rod pattern
Mus musculus, Mouse Genome Informatics, Mammalian Phenotype annotations of single-gene genotypes

any anomaly in the orientation of the structural unit of tooth enamel

Identifier: MP:0002649
Parent terms: is a abnormal enamel morphology

Genes whose perturbation gives this phenotype (8):
- Amelx (amelogenin, X-linked): Amelx<tm1Kul>/Amelx<tm1Kul> PMID:11406633; Amelx<tm1Msnd>/Amelx<tm1Msnd> PMID:16707492; Amelx<tm1Msnd>/Amelx<+> PMID:16707492; 4 more
- Enam (enamelin): Enam<tm1.1Jcch>/Enam<tm1.1Jcch> PMID:24603688; Enam<tm1.1Jcch>/Enam<+> PMID:24603688
- Fam20a (FAM20A, golgi associated secretory pathway pseudokinase): Fam20a<tm1Lex>/Fam20a<tm1Lex> PMID:22732358
- Mast4 (microtubule associated serine/threonine kinase family member 4): Mast4<em1Sjkm>/Mast4<em1Sjkm> PMID:38945953
- Mmp20 (matrix metallopeptidase 20 (enamelysin)): Mmp20<tm1Jdb>/Mmp20<tm1Jdb> PMID:12393861
- Nectin1 (nectin cell adhesion molecule 1): Nectin1<tm1Mjd>/Nectin1<tm1Mjd> PMID:18703497
- Odaph (odontogenesis associated phosphoprotein): Odaph<tm1Cya>/Odaph<tm1Cya> PMID:33772937
- Slc10a7 (solute carrier family 10 (sodium/bile acid cotransporter family), member 7): Slc10a7<tm1a(EUCOMM)Hmgu>/Slc10a7<tm1a(EUCOMM)Hmgu> PMID:30082715
